Relations of Homo sapiens KRTAP23-1 in MSigDB transcription factor motif sets, through Pathway Commons

KRTAP23-1 has its expression controlled by KAT2B; LEF1.